Regulator (lncRNA or gene): miR-216a (microRNA 216a)
Species: Homo sapiens
Database: LncTarD

Negatively regulated targets (1):
- MALAT1 (metastasis associated lung adenocarcinoma transcript 1): Pancreatic cancer, sponge, apoptosis process(-);cell cycle(+); PMID 28034748
